# L-leucine metabolic process

Organism: Rattus norvegicus
Source: Gene Ontology annotations
Aspect: biological process
Evidence codes: IEA electronic annotation; ISO sequence orthology

The chemical reactions and pathways involving L-leucine, 2-amino-4-methylpentanoic acid.

Genes annotated directly (2):
- Dao (D-amino-acid oxidase): acts upstream of or within, ISO
- Bcat2 (branched chain amino acid transaminase 2): acts upstream of or within, ISO | involved in, IEA

Further genes annotated to more specific terms (11):
- Auh (AU RNA binding methylglutaconyl-CoA hydratase)
- Bcat1 (branched chain amino acid transaminase 1)
- Bckdha (branched chain keto acid dehydrogenase E1 subunit alpha)
- Bckdhb (branched chain keto acid dehydrogenase E1 subunit beta)
- Bckdk (branched chain ketoacid dehydrogenase kinase)
- Dbt (dihydrolipoamide branched chain transacylase E2)
- Hmgcl (3-hydroxy-3-methylglutaryl-CoA lyase)
- Hmgcll1 (3-hydroxy-3-methylglutaryl-CoA lyase like 1)
- Ivd (isovaleryl-CoA dehydrogenase)
- Mccc1 (methylcrotonyl-CoA carboxylase subunit 1)
- Mccc2 (methylcrotonyl-CoA carboxylase subunit 2)

Identifier: GO:0006551
Synonyms: L-leucine metabolism
Parent terms: is a branched-chain amino acid metabolic process; is a proteinogenic amino acid metabolic process
Child terms with annotated genes: L-leucine catabolic process (12); L-leucine biosynthetic process (1)
